Organism: Rattus norvegicus
Source: Reactome, Enrichment Map gene sets
Note: members projected from human orthologs

Genes (25):
Ccnh, Polr2b, Polr2g, Rngtt, Polr2c, Ercc2, Rnmt, Gtf2h2, Supt5h, Mnat1, Gtf2f2, Polr2f, Polr2j, AC109542.1, Cdk7, Polr2a, Gtf2h3, Polr2d, Gtf2h5, Ercc3, Polr2e, Gtf2h1, Polr2i, Gtf2f1, LOC120098305

Pathway: RNA Pol II CTD phosphorylation and interaction with CE
Identifier: 10184111
